Organism: Rattus norvegicus
Source: Reactome, Enrichment Map gene sets
Note: members projected from human orthologs

Genes (15):
Ube2j2, Serp1, Sec61b, Vapa, App, Stx1a, Cyb5a, Sec61gl4, Prnp, Stx5, Vamp2, Hmox1, Emd, Sgta, Aldh3a2

Pathway: Insertion of tail-anchored proteins into the endoplasmic reticulum membrane
Identifier: R-RNO-9609523.1
